PC(18:0/18:3(6Z,9Z,12Z))
Homo sapiens, Harmonizome dataset HMDB Metabolites of Enzymes

Link: http://www.hmdb.ca/metabolites/HMDB08040
Set type: metabolite
Association: protein-metabolite associations by manual literature curation
Measurement: association by literature curation

Genes (77):
- ABCB4 (ATP binding cassette subfamily B member 4)
- APOA5 (apolipoprotein A5)
- ARFGAP1 (ARF GTPase activating protein 1)
- ATP10A (ATPase phospholipid transporting 10A (putative))
- ATP10B (ATPase phospholipid transporting 10B (putative))
- ATP10D (ATPase phospholipid transporting 10D (putative))
- ATP11A (ATPase phospholipid transporting 11A)
- ATP11B (ATPase phospholipid transporting 11B (putative))
- ATP11C (ATPase phospholipid transporting 11C (ATP11C blood group))
- ATP8A1 (ATPase phospholipid transporting 8A1)
- ATP8A2 (ATPase phospholipid transporting 8A2)
- ATP8B1 (ATPase phospholipid transporting 8B1)
- ATP8B2 (ATPase phospholipid transporting 8B2)
- ATP8B3 (ATPase phospholipid transporting 8B3)
- ATP8B4 (ATPase phospholipid transporting 8B4 (putative))
- ATP9A (ATPase phospholipid transporting 9A)
- BDH1 (3-hydroxybutyrate dehydrogenase 1)
- CEPT1 (choline/ethanolamine phosphotransferase 1)
- CHKA (choline kinase alpha)
- CHPT1 (choline phosphotransferase 1)
- CLC (Charcot-Leyden crystal galectin)
- LCAT (lecithin-cholesterol acyltransferase)
- LPCAT1 (lysophosphatidylcholine acyltransferase 1)
- LPCAT2 (lysophosphatidylcholine acyltransferase 2)
- LPCAT3 (lysophosphatidylcholine acyltransferase 3)
- LRAT (lecithin retinol acyltransferase)
- LYPLA1 (lysophospholipase 1)
- LYPLA2 (lysophospholipase 2)
- MOGAT2 (monoacylglycerol O-acyltransferase 2)
- PCTP (phosphatidylcholine transfer protein)
- PCYT1A (phosphate cytidylyltransferase 1A, choline)
- PCYT1B (phosphate cytidylyltransferase 1B, choline)
- PEBP1 (phosphatidylethanolamine binding protein 1)
- PEBP4 (phosphatidylethanolamine binding protein 4)
- PEMT (phosphatidylethanolamine N-methyltransferase)
- PITPNA (phosphatidylinositol transfer protein alpha)
- PITPNB (phosphatidylinositol transfer protein beta)
- PITPNM1 (phosphatidylinositol transfer protein membrane associated 1)
- PITPNM2 (phosphatidylinositol transfer protein membrane associated 2)
- PITPNM3 (PITPNM family member 3)
- PLA2G10 (phospholipase A2 group X)
- PLA2G12A (phospholipase A2 group XIIA)
- PLA2G12B (phospholipase A2 group XIIB)
- PLA2G15 (phospholipase A2 group XV)
- PLA2G1B (phospholipase A2 group IB)
- PLA2G2A (phospholipase A2 group IIA)
- PLA2G2C (phospholipase A2 group IIC)
- PLA2G2D (phospholipase A2 group IID)
- PLA2G2E (phospholipase A2 group IIE)
- PLA2G2F (phospholipase A2 group IIF)
- PLA2G3 (phospholipase A2 group III)
- PLA2G4A (phospholipase A2 group IVA)
- PLA2G4B (phospholipase A2 group IVB)
- PLA2G4C (phospholipase A2 group IVC)
- PLA2G4D (phospholipase A2 group IVD)
- PLA2G4E (phospholipase A2 group IVE)
- PLA2G4F (phospholipase A2 group IVF)
- PLA2G5 (phospholipase A2 group V)
- PLA2G6 (phospholipase A2 group VI)
- PLB1 (phospholipase B1)
- PLCD3 (phospholipase C delta 3)
- PLD1 (phospholipase D1)
- PLD2 (phospholipase D2)
- PLD3 (phospholipase D family member 3)
- PLD4 (phospholipase D family member 4)
- PLD6 (phospholipase D family member 6)
- PLSCR1 (phospholipid scramblase 1)
- PLSCR2 (phospholipid scramblase 2)
- PLSCR3 (phospholipid scramblase 3)
- PLSCR4 (phospholipid scramblase 4)
- PLSCR5 (phospholipid scramblase family member 5)
- PLTP (phospholipid transfer protein)
- PNPLA6 (patatin like domain 6, lysophospholipase)
- PTDSS1 (phosphatidylserine synthase 1)
- SCGB1A1 (secretoglobin family 1A member 1)
- SGMS1 (sphingomyelin synthase 1)
- SGMS2 (sphingomyelin synthase 2)
